Organism: Homo sapiens
Source: Gene Ontology annotations
Aspect: molecular function
Evidence codes: EXP inferred from experiment; IBA biological aspect of ancestor; IDA direct assay; IEA electronic annotation; TAS traceable author statement

Genes annotated directly (4):
- P4HA1 (prolyl 4-hydroxylase subunit alpha 1): enables, TAS PMID:2543975; IDA PMID:9211872; IEA; IBA
- P4HA2 (prolyl 4-hydroxylase subunit alpha 2): enables, IDA PMID:9211872; TAS PMID:9211872; IEA; IBA
- P4HA3 (prolyl 4-hydroxylase subunit alpha 3): enables, EXP PMID:14500733; IEA; IBA
- P4HB (prolyl 4-hydroxylase subunit beta): contributes to, IDA PMID:7753822 | enables, TAS PMID:2846539

GO term: procollagen-proline 4-dioxygenase activity
Catalysis of the reaction: procollagen L-proline + 2-oxoglutarate + O2 = procollagen trans-4-hydroxy-L-proline + succinate + CO2.
Identifier: GO:0004656
Synonyms: procollagen-proline,2-oxoglutarate-4-dioxygenase activity
Parent terms: is a procollagen-proline dioxygenase activity; is a peptidyl-proline 4-dioxygenase activity
